positive regulation of growth hormone secretion
Sus scrofa, Gene Ontology annotations

Any process that increases the frequency, rate or extent of the regulated release of growth hormone from a cell.

Identifier: GO:0060124
Parent terms: is a regulation of growth hormone secretion; is a positive regulation of peptide hormone secretion
Regulates: positively regulates growth hormone secretion
Aspect: biological process
Evidence codes: IBA biological aspect of ancestor; IEA electronic annotation; ISS sequence or structural similarity

Genes annotated directly (2):
- GHRL (ghrelin and obestatin prepropeptide): involved in, IBA; IEA
- ADCYAP1 (adenylate cyclase activating polypeptide 1): involved in, ISS
